mannosyltransferase activity
Mus musculus, Gene Ontology annotations

Catalysis of the transfer of a mannosyl group to an acceptor molecule, typically another carbohydrate or a lipid.

Identifier: GO:0000030
Parent terms: is a hexosyltransferase activity
Child terms with annotated genes: alpha-1,6-mannosyltransferase activity (3); alpha-1,2-mannosyltransferase activity (4); alpha-1,3-mannosyltransferase activity (2); dolichyl-phosphate-mannose-protein mannosyltransferase activity (7); GPI mannosyltransferase activity (4); dolichyl-phosphate beta-D-mannosyltransferase activity (2); tRNA-queuosine(34) beta-mannosyltransferase activity (1); beta-1,4-mannosyltransferase activity (1); alpha-1,4-mannosyltransferase activity (1); GlcNAc(2)-PP-Dol mannosyltransferase activity (6)
Aspect: molecular function
Evidence codes: IBA biological aspect of ancestor; IDA direct assay; IEA electronic annotation; ISO sequence orthology; ISS sequence or structural similarity

Genes annotated directly (8):
- Pigm (phosphatidylinositol glycan anchor biosynthesis, class M): enables, IBA; ISO
- Pigz (phosphatidylinositol glycan anchor biosynthesis, class Z): enables, ISO
- Pomt1 (protein-O-mannosyltransferase 1): enables, IEA; ISS; ISO
- Alg1 (ALG1 chitobiosyldiphosphodolichol beta-mannosyltransferase): enables, IEA; IBA
- Dpy19l1 (dpy-19 like C-mannosyltransferase 1): enables, IDA PMID:28202721; IEA; IBA
- Pomt2 (protein-O-mannosyltransferase 2): enables, IEA; ISS; ISO
- Dpy19l3 (dpy-19 like C-mannosyltransferase 3): enables, IDA PMID:28202721; IEA; IBA; ISO
- Alg3 (ALG3 alpha-1,3- mannosyltransferase): enables, IEA

Genes annotated directly: enables, IBA (6):
- Tmtc3 (transmembrane and tetratricopeptide repeat containing 3)
- Dpy19l4 (dpy-19 like 4)
- Dpy19l2 (dpy-19 like 2)
- Tmtc2 (transmembrane and tetratricopeptide repeat containing 2)
- Tmtc1 (transmembrane and tetratricopeptide repeat containing 1)
- Tmtc4 (transmembrane and tetratricopeptide repeat containing 4)

Further genes annotated to more specific terms (10):
Pigb, Pigv, Dpm2, Tmem260, Dpm1, Alg9, Alg2, Qtman, Alg12, Alg11
